# Tight junction (part 1 of 2)

Organism: Homo sapiens
Source: miEAA, KEGG mature

microRNAs (1731):
hsa-miR-381-3p, hsa-miR-6860, hsa-miR-664a-3p, hsa-miR-3178, hsa-miR-425-3p, hsa-miR-20a-3p, hsa-miR-4643, hsa-miR-3165, hsa-miR-583, hsa-miR-6810-3p, hsa-miR-33a-5p, hsa-miR-376a-5p, hsa-miR-491-3p, hsa-miR-5699-3p, hsa-miR-4786-3p, hsa-miR-6758-3p, hsa-miR-409-3p, hsa-miR-6742-3p, hsa-miR-6835-3p, hsa-miR-6738-5p, hsa-miR-3907, hsa-miR-6807-5p, hsa-miR-5702, hsa-miR-181b-2-3p, hsa-miR-4799-5p,
hsa-miR-3915, hsa-miR-6740-3p, hsa-miR-520g-3p, hsa-miR-4325, hsa-miR-4475, hsa-miR-4690-5p, hsa-miR-126-5p, hsa-miR-1305, hsa-miR-551b-5p, hsa-miR-6754-3p, hsa-miR-921, hsa-miR-203a-5p, hsa-miR-6878-3p, hsa-miR-4761-5p, hsa-miR-518c-5p, hsa-miR-449b-5p, hsa-miR-5007-5p, hsa-miR-567, hsa-miR-329-5p, hsa-miR-26a-5p, hsa-miR-6766-5p, hsa-miR-6826-3p, hsa-miR-4434, hsa-miR-144-5p, hsa-miR-2053,
hsa-miR-216a-5p, hsa-miR-3660, hsa-miR-4720-5p, hsa-miR-3622b-5p, hsa-let-7c-3p, hsa-miR-5704, hsa-miR-145-5p, hsa-miR-30a-3p, hsa-miR-3925-5p, hsa-miR-6131, hsa-miR-1-5p, hsa-miR-330-3p, hsa-miR-619-5p, hsa-miR-5579-3p, hsa-miR-346, hsa-miR-5089-5p, hsa-miR-676-5p, hsa-miR-125b-1-3p, hsa-miR-423-3p, hsa-miR-298, hsa-miR-362-3p, hsa-miR-6852-5p, hsa-miR-6810-5p, hsa-miR-1249-5p, hsa-miR-6129,
hsa-miR-374a-5p, hsa-miR-3158-3p, hsa-miR-545-3p, hsa-miR-4517, hsa-miR-6769a-3p, hsa-miR-506-3p, hsa-miR-548aa, hsa-miR-523-5p, hsa-miR-6752-3p, hsa-miR-6729-5p, hsa-miR-3914, hsa-miR-6769b-5p, hsa-miR-660-5p, hsa-miR-134-5p, hsa-miR-3942-3p, hsa-miR-514a-5p, hsa-miR-431-5p, hsa-miR-4665-5p, hsa-miR-6733-5p, hsa-miR-4659a-3p, hsa-miR-5590-3p, hsa-miR-193a-5p, hsa-miR-4736, hsa-miR-6500-3p, hsa-miR-10b-3p,
hsa-miR-494-3p, hsa-miR-548an, hsa-miR-8084, hsa-miR-6875-3p, hsa-miR-339-5p, hsa-miR-96-3p, hsa-miR-6838-5p, hsa-miR-3121-3p, hsa-miR-4695-3p, hsa-miR-920, hsa-miR-6130, hsa-miR-3922-5p, hsa-miR-216a-3p, hsa-miR-3125, hsa-miR-655-5p, hsa-miR-3187-5p, hsa-miR-3138, hsa-miR-6792-5p, hsa-miR-3975, hsa-miR-7156-5p, hsa-miR-1910-5p, hsa-miR-425-5p, hsa-miR-3187-3p, hsa-miR-4273, hsa-miR-3690,
hsa-miR-595, hsa-miR-891b, hsa-miR-22-3p, hsa-miR-96-5p, hsa-miR-4692, hsa-miR-4748, hsa-miR-3185, hsa-miR-6132, hsa-miR-191-5p, hsa-miR-580-3p, hsa-miR-4658, hsa-miR-3945, hsa-miR-642a-5p, hsa-miR-5584-5p, hsa-miR-3941, hsa-miR-194-3p, hsa-miR-25-3p, hsa-miR-4306, hsa-miR-6077, hsa-miR-3658, hsa-miR-6072, hsa-miR-3180-5p, hsa-miR-6809-5p, hsa-miR-145-3p, hsa-miR-4708-5p,
hsa-miR-621, hsa-miR-6828-3p, hsa-miR-579-3p, hsa-miR-504-3p, hsa-miR-379-3p, hsa-miR-4427, hsa-miR-616-5p, hsa-miR-1178-3p, hsa-miR-29b-2-5p, hsa-miR-6848-3p, hsa-miR-1321, hsa-miR-510-3p, hsa-miR-5582-5p, hsa-miR-466, hsa-miR-4735-3p, hsa-miR-548ar-5p, hsa-miR-6726-5p, hsa-miR-6837-3p, hsa-miR-320a-3p, hsa-miR-4271, hsa-miR-6832-3p, hsa-miR-7853-5p, hsa-miR-6780a-5p, hsa-miR-6716-5p, hsa-miR-3192-3p,
hsa-miR-623, hsa-miR-3153, hsa-miR-380-3p, hsa-miR-6799-3p, hsa-miR-29a-3p, hsa-miR-4476, hsa-miR-4521, hsa-miR-1273h-5p, hsa-miR-4782-5p, hsa-miR-1294, hsa-miR-4254, hsa-miR-99b-5p, hsa-miR-642a-3p, hsa-miR-208a-5p, hsa-miR-629-3p, hsa-let-7d-5p, hsa-miR-148a-3p, hsa-miR-33b-5p, hsa-miR-4753-5p, hsa-let-7c-5p, hsa-miR-331-3p, hsa-miR-4520-2-3p, hsa-miR-4642, hsa-miR-6769a-5p, hsa-miR-4644,
hsa-miR-7153-5p, hsa-miR-4479, hsa-miR-125b-5p, hsa-miR-3202, hsa-miR-548k, hsa-let-7b-5p, hsa-miR-135b-3p, hsa-miR-181d-5p, hsa-miR-374c-3p, hsa-miR-558, hsa-miR-6736-3p, hsa-miR-186-5p, hsa-miR-4524b-5p, hsa-miR-4282, hsa-miR-1233-5p, hsa-miR-3157-5p, hsa-miR-29c-3p, hsa-miR-4480, hsa-miR-548s, hsa-miR-1306-5p, hsa-miR-1257, hsa-miR-6824-5p, hsa-miR-1193, hsa-miR-6504-3p, hsa-miR-1281,
hsa-miR-1272, hsa-miR-1245b-3p, hsa-miR-548n, hsa-miR-4720-3p, hsa-miR-4520-3p, hsa-miR-6820-3p, hsa-miR-541-3p, hsa-miR-380-5p, hsa-miR-548d-3p, hsa-miR-4293, hsa-miR-519c-5p, hsa-miR-5007-3p, hsa-miR-4488, hsa-miR-34a-3p, hsa-miR-3162-5p, hsa-miR-3116, hsa-miR-4795-3p, hsa-miR-550a-3-5p, hsa-miR-548o-3p, hsa-miR-4703-3p, hsa-miR-200b-3p, hsa-miR-6851-3p, hsa-miR-4524b-3p, hsa-miR-4516, hsa-miR-4305,
hsa-miR-550b-2-5p, hsa-miR-575, hsa-miR-6787-5p, hsa-miR-1260b, hsa-miR-200a-3p, hsa-miR-212-3p, hsa-miR-4252, hsa-miR-4533, hsa-miR-563, hsa-miR-6805-3p, hsa-miR-1307-3p, hsa-miR-6793-3p, hsa-miR-626, hsa-miR-195-3p, hsa-miR-3613-5p, hsa-miR-708-5p, hsa-miR-34a-5p, hsa-miR-6876-3p, hsa-miR-199b-5p, hsa-miR-6079, hsa-miR-4328, hsa-miR-128-3p, hsa-miR-302c-3p, hsa-miR-7158-3p, hsa-miR-485-5p,
hsa-miR-5192, hsa-miR-3659, hsa-miR-6779-5p, hsa-miR-4477b, hsa-miR-3137, hsa-miR-124-3p, hsa-miR-7151-5p, hsa-miR-3617-5p, hsa-miR-153-5p, hsa-miR-6510-5p, hsa-miR-8073, hsa-miR-455-3p, hsa-miR-760, hsa-miR-1343-3p, hsa-miR-6857-3p, hsa-miR-301b-3p, hsa-miR-216b-3p, hsa-miR-5001-3p, hsa-miR-374b-3p, hsa-miR-6890-5p, hsa-miR-6791-5p, hsa-miR-4689, hsa-miR-222-5p, hsa-miR-15b-5p, hsa-miR-5580-3p,
hsa-miR-6756-5p, hsa-miR-4801, hsa-miR-4261, hsa-miR-3620-5p, hsa-miR-421, hsa-miR-6855-5p, hsa-miR-548f-5p, hsa-miR-1972, hsa-miR-873-5p, hsa-miR-6804-5p, hsa-miR-527, hsa-miR-2681-5p, hsa-miR-6892-3p, hsa-miR-4728-5p, hsa-miR-18b-5p, hsa-miR-6759-3p, hsa-miR-3689d, hsa-miR-5088-5p, hsa-miR-6870-5p, hsa-miR-338-3p, hsa-miR-1910-3p, hsa-miR-6727-3p, hsa-miR-497-5p, hsa-miR-3194-3p, hsa-miR-8082,
hsa-miR-6811-3p, hsa-miR-23a-5p, hsa-miR-199a-3p, hsa-miR-4733-3p, hsa-miR-6808-5p, hsa-miR-505-5p, hsa-miR-8063, hsa-miR-524-5p, hsa-miR-548ap-3p, hsa-miR-7111-5p, hsa-miR-6839-3p, hsa-miR-4453, hsa-miR-136-5p, hsa-let-7e-5p, hsa-miR-1251-3p, hsa-miR-633, hsa-miR-432-5p, hsa-miR-4724-5p, hsa-miR-4746-3p, hsa-miR-7706, hsa-miR-559, hsa-miR-550a-5p, hsa-miR-8066, hsa-miR-629-5p, hsa-miR-19b-3p,
hsa-miR-181b-3p, hsa-miR-507, hsa-miR-328-3p, hsa-miR-3151-3p, hsa-miR-1245a, hsa-miR-328-5p, hsa-miR-5681a, hsa-miR-584-3p, hsa-miR-323a-5p, hsa-miR-1587, hsa-miR-4763-3p, hsa-miR-483-5p, hsa-miR-4437, hsa-miR-3135b, hsa-miR-3126-5p, hsa-miR-6751-5p, hsa-miR-1200, hsa-miR-4666a-5p, hsa-miR-3926, hsa-miR-324-3p, hsa-miR-548aq-3p, hsa-miR-3677-5p, hsa-miR-548av-5p, hsa-miR-15a-5p, hsa-miR-3924,
hsa-miR-4323, hsa-miR-4292, hsa-miR-6755-3p, hsa-miR-4783-3p, hsa-miR-4263, hsa-miR-6817-3p, hsa-miR-885-5p, hsa-miR-6739-5p, hsa-miR-224-3p, hsa-miR-4294, hsa-miR-1915-3p, hsa-miR-1271-5p, hsa-miR-500a-3p, hsa-miR-6851-5p, hsa-miR-1199-3p, hsa-miR-4458, hsa-miR-300, hsa-miR-4717-5p, hsa-miR-4308, hsa-miR-6877-5p, hsa-miR-6731-5p, hsa-miR-4745-3p, hsa-miR-3617-3p, hsa-miR-4790-5p, hsa-miR-4729,
hsa-miR-33a-3p, hsa-miR-4789-3p, hsa-miR-942-3p, hsa-miR-3929, hsa-miR-5197-3p, hsa-miR-3613-3p, hsa-miR-4668-3p, hsa-miR-7850-5p, hsa-miR-5093, hsa-miR-147a, hsa-miR-548aw, hsa-miR-2467-3p, hsa-let-7f-5p, hsa-miR-644a, hsa-miR-6715b-5p, hsa-miR-106a-3p, hsa-miR-4758-3p, hsa-miR-6508-3p, hsa-miR-556-3p, hsa-miR-411-3p, hsa-miR-208b-3p, hsa-miR-4495, hsa-miR-4786-5p, hsa-miR-30a-5p, hsa-miR-499a-5p,
hsa-miR-3612, hsa-miR-4506, hsa-miR-6884-5p, hsa-miR-143-5p, hsa-miR-1226-3p, hsa-miR-607, hsa-miR-6134, hsa-miR-3194-5p, hsa-miR-5690, hsa-miR-7854-3p, hsa-miR-888-3p, hsa-miR-4270, hsa-miR-7159-3p, hsa-miR-7160-5p, hsa-miR-6513-5p, hsa-miR-143-3p, hsa-miR-367-3p, hsa-miR-759, hsa-miR-539-3p, hsa-miR-4667-3p, hsa-miR-6848-5p, hsa-miR-3191-3p, hsa-miR-6813-5p, hsa-miR-8070, hsa-miR-4280,
hsa-miR-548as-3p, hsa-miR-4487, hsa-miR-935, hsa-miR-149-5p, hsa-miR-297, hsa-miR-6507-3p, hsa-miR-3977, hsa-miR-433-3p, hsa-miR-373-5p, hsa-miR-107, hsa-miR-5588-3p, hsa-miR-448, hsa-miR-155-3p, hsa-miR-526b-3p, hsa-miR-548ao-5p, hsa-miR-4424, hsa-miR-3123, hsa-miR-4481, hsa-miR-127-3p, hsa-miR-3928-3p, hsa-miR-4451, hsa-miR-4711-3p, hsa-miR-374b-5p, hsa-miR-6868-3p, hsa-miR-4662a-3p,
hsa-miR-6881-3p, hsa-miR-6836-5p, hsa-miR-193a-3p, hsa-miR-142-3p, hsa-miR-1303, hsa-miR-6814-5p, hsa-miR-92a-2-5p, hsa-miR-6783-3p, hsa-miR-30c-2-3p, hsa-miR-155-5p, hsa-miR-483-3p, hsa-miR-6873-3p, hsa-miR-4274, hsa-miR-526b-5p, hsa-miR-32-5p, hsa-miR-3650, hsa-miR-4762-5p, hsa-miR-4468, hsa-miR-6507-5p, hsa-miR-3622a-3p, hsa-miR-4691-5p, hsa-let-7i-3p, hsa-miR-8079, hsa-miR-6744-3p, hsa-miR-8060,
hsa-miR-20b-3p, hsa-miR-30d-3p, hsa-miR-658, hsa-miR-5186, hsa-miR-365a-3p, hsa-miR-1291, hsa-miR-6794-5p, hsa-miR-5002-5p, hsa-miR-182-3p, hsa-miR-486-5p, hsa-miR-6847-5p, hsa-miR-6770-5p, hsa-miR-5687, hsa-miR-10a-3p, hsa-miR-450a-1-3p, hsa-miR-6799-5p, hsa-miR-6126, hsa-miR-514b-5p, hsa-miR-3118, hsa-miR-7158-5p, hsa-miR-5006-5p, hsa-miR-184, hsa-miR-183-3p, hsa-miR-490-3p, hsa-miR-548ah-5p,
hsa-miR-99a-5p, hsa-miR-3614-5p, hsa-miR-92b-3p, hsa-miR-17-5p, hsa-miR-6774-5p, hsa-miR-198, hsa-miR-4781-3p, hsa-miR-3184-5p, hsa-miR-5693, hsa-miR-5587-5p, hsa-miR-3616-5p, hsa-miR-5191, hsa-miR-6133, hsa-miR-4741, hsa-miR-454-3p, hsa-miR-3140-3p, hsa-miR-4732-3p, hsa-miR-5001-5p, hsa-miR-4775, hsa-miR-6514-3p, hsa-miR-4798-5p, hsa-miR-624-3p, hsa-miR-550b-3p, hsa-miR-764, hsa-miR-548h-3p,
hsa-miR-101-3p, hsa-miR-342-5p, hsa-miR-4524a-3p, hsa-miR-1207-5p, hsa-miR-125a-3p, hsa-miR-106b-5p, hsa-miR-620, hsa-miR-214-3p, hsa-miR-7973, hsa-miR-6797-5p, hsa-miR-6742-5p, hsa-miR-302e, hsa-miR-4789-5p, hsa-miR-520b-3p, hsa-miR-3173-3p, hsa-miR-3179, hsa-miR-6746-5p, hsa-miR-6840-3p, hsa-miR-651-3p, hsa-miR-132-3p, hsa-miR-8088, hsa-miR-4482-3p, hsa-miR-4525, hsa-miR-6747-5p, hsa-miR-6772-3p,
hsa-miR-212-5p, hsa-miR-7977, hsa-miR-4279, hsa-miR-4685-3p, hsa-miR-570-3p, hsa-miR-548w, hsa-miR-532-3p, hsa-miR-4251, hsa-miR-4710, hsa-miR-192-3p, hsa-miR-574-5p, hsa-miR-3064-3p, hsa-miR-608, hsa-miR-23b-5p, hsa-miR-542-3p, hsa-miR-8072, hsa-miR-1914-3p, hsa-miR-604, hsa-miR-335-5p, hsa-miR-6511a-5p, hsa-miR-4260, hsa-miR-376c-3p, hsa-miR-196a-5p, hsa-miR-8059, hsa-miR-224-5p,
hsa-miR-6748-5p, hsa-miR-4672, hsa-miR-150-5p, hsa-miR-5699-5p, hsa-miR-21-3p, hsa-miR-8076, hsa-miR-195-5p, hsa-miR-6833-3p, hsa-miR-1469, hsa-miR-205-5p, hsa-miR-4498, hsa-miR-495-5p, hsa-miR-4777-5p, hsa-miR-3714, hsa-miR-4732-5p, hsa-miR-4283, hsa-miR-4539, hsa-miR-6793-5p, hsa-miR-4420, hsa-miR-1180-5p, hsa-miR-520h, hsa-miR-3960, hsa-miR-520f-3p, hsa-miR-4726-3p, hsa-miR-3936,
hsa-miR-500a-5p, hsa-miR-3652, hsa-miR-6867-3p, hsa-miR-520c-5p, hsa-miR-6776-5p, hsa-miR-378a-3p, hsa-miR-615-3p, hsa-miR-3685, hsa-miR-412-3p, hsa-miR-518e-5p, hsa-miR-548h-5p, hsa-miR-3667-3p, hsa-miR-6866-5p, hsa-miR-522-3p, hsa-miR-3606-3p, hsa-miR-6854-5p, hsa-miR-1273h-3p, hsa-miR-548az-5p, hsa-miR-27b-3p, hsa-miR-223-3p, hsa-miR-4253, hsa-miR-6733-3p, hsa-miR-301a-5p, hsa-miR-4638-3p, hsa-miR-423-5p,
hsa-miR-4267, hsa-miR-6500-5p, hsa-miR-4493, hsa-miR-569, hsa-miR-2276-5p, hsa-miR-4676-3p, hsa-miR-1908-5p, hsa-miR-3155a, hsa-miR-3170, hsa-miR-194-5p, hsa-miR-630, hsa-miR-6747-3p, hsa-miR-5692c, hsa-miR-20b-5p, hsa-miR-6088, hsa-miR-4727-5p, hsa-miR-4324, hsa-miR-6762-5p, hsa-miR-4289, hsa-miR-6811-5p, hsa-miR-190a-3p, hsa-miR-3190-5p, hsa-miR-548ae-3p, hsa-miR-215-3p, hsa-miR-670-3p,
hsa-miR-6842-3p, hsa-miR-5011-5p, hsa-miR-4524a-5p, hsa-miR-203a-3p, hsa-miR-1292-5p, hsa-miR-7154-5p, hsa-miR-548z, hsa-miR-3675-3p, hsa-miR-889-3p, hsa-miR-557, hsa-miR-4722-3p, hsa-miR-660-3p, hsa-miR-4725-5p, hsa-miR-6846-5p, hsa-miR-7843-5p, hsa-miR-215-5p, hsa-miR-302f, hsa-miR-31-5p, hsa-miR-6795-3p, hsa-miR-4747-5p, hsa-miR-6890-3p, hsa-miR-6515-5p, hsa-miR-765, hsa-miR-4664-5p, hsa-miR-3529-3p,
hsa-miR-520c-3p, hsa-miR-762, hsa-miR-7106-3p, hsa-miR-335-3p, hsa-miR-4430, hsa-miR-522-5p, hsa-miR-3934-3p, hsa-miR-7113-3p, hsa-miR-6124, hsa-miR-5571-5p, hsa-miR-3147, hsa-miR-340-5p, hsa-miR-2682-5p, hsa-miR-615-5p, hsa-miR-7856-5p, hsa-miR-548t-5p, hsa-miR-302b-3p, hsa-miR-3934-5p, hsa-miR-5588-5p, hsa-miR-432-3p, hsa-miR-8080, hsa-miR-1247-3p, hsa-miR-3182, hsa-miR-6735-5p, hsa-miR-922,
hsa-miR-548x-5p, hsa-miR-378g, hsa-miR-7843-3p, hsa-miR-373-3p, hsa-miR-525-5p, hsa-miR-4491, hsa-miR-6760-5p, hsa-miR-4436b-3p, hsa-miR-4731-5p, hsa-miR-296-5p, hsa-miR-7161-5p, hsa-miR-6882-5p, hsa-miR-216b-5p, hsa-miR-659-3p, hsa-miR-2277-3p, hsa-miR-26b-5p, hsa-miR-1909-3p, hsa-miR-517-5p, hsa-miR-7154-3p, hsa-miR-3919, hsa-miR-663a, hsa-miR-6715b-3p, hsa-miR-573, hsa-miR-1238-3p, hsa-miR-6509-5p,
hsa-miR-4310, hsa-miR-653-3p, hsa-miR-3148, hsa-miR-95-3p, hsa-miR-4452, hsa-miR-6893-5p, hsa-miR-513c-5p, hsa-miR-655-3p, hsa-miR-4757-5p, hsa-miR-4433a-3p, hsa-let-7a-5p, hsa-miR-505-3p, hsa-miR-452-5p, hsa-miR-6874-5p, hsa-miR-516b-5p, hsa-miR-4766-5p, hsa-miR-513b-3p, hsa-miR-4696, hsa-miR-4700-3p, hsa-miR-4695-5p, hsa-miR-6757-5p, hsa-miR-6745, hsa-miR-6858-3p, hsa-miR-4309, hsa-miR-5194,
hsa-miR-5787, hsa-miR-382-5p, hsa-miR-6737-5p, hsa-miR-3916, hsa-miR-4302, hsa-miR-3691-5p, hsa-miR-5010-5p, hsa-miR-3134, hsa-miR-4489, hsa-miR-204-3p, hsa-miR-7852-3p, hsa-miR-671-5p, hsa-miR-5087, hsa-miR-1229-3p, hsa-miR-4684-5p, hsa-miR-6740-5p, hsa-miR-4645-5p, hsa-miR-635, hsa-miR-4632-3p, hsa-miR-214-5p, hsa-miR-128-2-5p, hsa-miR-6800-5p, hsa-miR-486-3p, hsa-miR-6502-3p, hsa-miR-449c-5p,
hsa-miR-548i, hsa-miR-4755-5p, hsa-miR-545-5p, hsa-miR-7976, hsa-miR-877-5p, hsa-miR-25-5p, hsa-miR-6888-3p, hsa-miR-548j-3p, hsa-miR-3150a-3p, hsa-miR-140-3p, hsa-miR-3144-5p, hsa-miR-4799-3p, hsa-miR-370-5p, hsa-miR-582-5p, hsa-miR-4492, hsa-miR-7847-3p, hsa-miR-4486, hsa-miR-1909-5p, hsa-miR-6730-5p, hsa-miR-4750-3p, hsa-miR-4514, hsa-miR-6856-3p, hsa-miR-6750-5p, hsa-miR-675-3p, hsa-miR-939-3p,
hsa-miR-1202, hsa-miR-6825-5p, hsa-miR-4319, hsa-miR-4768-5p, hsa-miR-6511b-3p, hsa-miR-92a-3p, hsa-miR-8081, hsa-miR-548a-3p, hsa-miR-711, hsa-miR-6872-3p, hsa-miR-2054, hsa-miR-548ap-5p, hsa-miR-7-5p, hsa-miR-7845-5p, hsa-miR-744-3p, hsa-miR-592, hsa-miR-18a-3p, hsa-miR-4739, hsa-miR-98-5p, hsa-miR-6869-5p, hsa-miR-5193, hsa-miR-627-3p, hsa-miR-6887-5p, hsa-miR-4503, hsa-miR-4762-3p,
hsa-miR-6803-5p, hsa-miR-133b, hsa-miR-1276, hsa-miR-6763-5p, hsa-miR-4793-3p, hsa-miR-3664-5p, hsa-miR-6885-5p, hsa-miR-661, hsa-miR-6805-5p, hsa-miR-429, hsa-miR-548e-3p, hsa-miR-6780a-3p, hsa-miR-3198, hsa-miR-3611, hsa-miR-382-3p, hsa-miR-758-5p, hsa-miR-942-5p, hsa-miR-513c-3p, hsa-miR-668-3p, hsa-miR-22-5p, hsa-miR-199a-5p, hsa-miR-510-5p, hsa-miR-30c-5p, hsa-miR-187-5p, hsa-miR-548as-5p
